Heterometrus spinifer: curated Gene Ontology annotations
Source: UniProt-GOA
Evidence codes: EXP inferred from experiment

extracellular region (cellular component, GO:0005576)
- P83655 (Potassium channel toxin kappa-KTx 1.3): located in, EXP PMID:15670585
- P59867 (Potassium channel toxin alpha-KTx 6.3): located in, EXP PMID:9359871
